Organism: Rattus norvegicus
Source: Alliance of Genome Resources disease annotations
Evidence codes: IEA electronic annotation

Associated genes (5):
- Idh1 (isocitrate dehydrogenase (NADP(+)) 1): implicated via orthology, IEA based on IDH1 (Hsa)
- Idh2 (isocitrate dehydrogenase (NADP(+)) 2): implicated via orthology, IEA based on IDH2 (Hsa)
- Lep (leptin): marker via orthology, IEA based on LEP (Hsa)
- Lepr (leptin receptor): marker via orthology, IEA based on LEPR (Hsa)
- Tert (telomerase reverse transcriptase): marker via orthology, IEA based on TERT (Hsa)

Disease: hepatocellular clear cell carcinoma
Identifier: DOID:5016
Synonyms: clear cell carcinoma of the liver cells; hepatocellular carcinoma, clear cell type
Parent terms: is a hepatocellular carcinoma
